Organism: Sus scrofa
Source: Gene Ontology annotations
Aspect: biological process
Evidence codes: IEA electronic annotation

Genes annotated directly (1):
- CTSS (cathepsin S): involved in, IEA

GO term: basement membrane disassembly
The controlled breakdown of the basement membrane in the context of a normal process such as imaginal disc eversion.
Identifier: GO:0034769
Parent terms: is a extracellular matrix disassembly; is a basement membrane organization
